Compounds and their targets, Probes & Drugs
Organism: Homo sapiens

Naphthostyryl-N-essigsaeure: AKR1B1 (biochemical pActivity 6.17)
PD182834: AKR1B1 (biochemical pActivity 6.22)
PD183002: AKR1B1 (biochemical pActivity 6.22)
Coumarin-4-acetic acid: AKR1B1 (biochemical pActivity 6.22)
(R,S)-FIDARESTAT: AKR1B1 (biochemical pActivity 6.24); AKR1A1 (biochemical pActivity 4.75)
Licraside: AKR1B1 (biochemical pActivity 6.25)
PD005266: AKR1B1 (biochemical pActivity 6.26)
PD182694: AKR1B1 (biochemical pActivity 6.27)
PD005131: AKR1B1 (biochemical pActivity 6.28)
O7-Nitrooxyethyl chrysin: AKR1B1 (biochemical pActivity 6.31)
PD182737: AKR1B1 (biochemical pActivity 6.32)
PD182760: AKR1B1 (biochemical pActivity 6.35)
(2-Naphthylsulfonyl)glycine: AKR1B1 (biochemical pActivity 6.4)
PD182726: AKR1B1 (biochemical pActivity 6.42)
PD128244: AKR1B1 (biochemical pActivity 6.43)
PD217490: AKR1B1 (biochemical pActivity 6.43); KDM4E (biochemical pActivity 4.5); LCK (biochemical pActivity 5.6)
PD182768: AKR1B1 (biochemical pActivity 6.44)
CHRYSOSPLENOL D: AKR1B1 (biochemical pActivity 6.46)
PD182724: AKR1B1 (biochemical pActivity 6.46)
OXEPINAC: AKR1B1 (biochemical pActivity 6.48)
Guaijaverin: AKR1B1 (biochemical pActivity 6.5)
Pedalitin: AKR1B1 (biochemical pActivity 6.52)
SULINDAC: AKR1B1 (biochemical pActivity 6.53)
PD182713: AKR1B1 (biochemical pActivity 6.62)
PD182688: AKR1B1 (biochemical pActivity 6.68)
PD213985: AKR1B1 (biochemical pActivity 6.69)
PD182690: AKR1B1 (biochemical pActivity 6.77)
CIRSILIOL: AKR1B1 (biochemical pActivity 6.77); ALOX5 (cellular pActivity 7.02)
PD182759: AKR1B1 (biochemical pActivity 6.82)
PD182767: AKR1B1 (biochemical pActivity 6.82)
PD005265: AKR1B1 (biochemical pActivity 6.85)
sorbinil: AKR1B1 (biochemical pActivity 6.85)
AD-5467: AKR1B1 (biochemical pActivity 6.89)
NZ-314: AKR1B1 (biochemical pActivity 7.05)
(R)-minalrestat: AKR1B1 (biochemical pActivity 7.14)
CP74725 sodium salt: AKR1B1 (biochemical pActivity 7.32)
AS-3201: AKR1B1 (biochemical pActivity 7.35)
PD119851: AKR1B1 (biochemical pActivity 7.5)
APPA: AKR1B1 (biochemical pActivity 7.65)
ICX5608938: AKR1B1 (biochemical pActivity 7.82); AKR1A1 (biochemical pActivity 4.24)
